Organism: Homo sapiens
Source: Harmonizome dataset Reactome Pathways 2024
Set type: pathway
Association: protein-pathway associations from curated pathways
Measurement: association by literature curation

Genes (65):
- ST3GAL4 (ST3 beta-galactoside alpha-2,3-sialyltransferase 4)
- B3GNT5 (UDP-GlcNAc:betaGal beta-1,3-N-acetylglucosaminyltransferase 5)
- MUC5B (mucin 5B, oligomeric mucus/gel-forming)
- CHST4 (carbohydrate sulfotransferase 4)
- MUCL1 (mucin like 1)
- B3GNT8 (UDP-GlcNAc:betaGal beta-1,3-N-acetylglucosaminyltransferase 8)
- B3GNT3 (UDP-GlcNAc:betaGal beta-1,3-N-acetylglucosaminyltransferase 3)
- MUC16 (mucin 16, cell surface associated)
- B3GNT4 (UDP-GlcNAc:betaGal beta-1,3-N-acetylglucosaminyltransferase 4)
- MUC7 (mucin 7, secreted)
- GALNT3 (polypeptide N-acetylgalactosaminyltransferase 3)
- MUC21 (mucin 21, cell surface associated)
- GALNT17 (polypeptide N-acetylgalactosaminyltransferase 17)
- GCNT3 (glucosaminyl (N-acetyl) transferase 3, mucin type)
- MUC5AC (mucin 5AC, oligomeric mucus/gel-forming)
- B3GNT2 (UDP-GlcNAc:betaGal beta-1,3-N-acetylglucosaminyltransferase 2)
- B3GNT9 (UDP-GlcNAc:betaGal beta-1,3-N-acetylglucosaminyltransferase 9)
- GCNT7 (glucosaminyl (N-acetyl) transferase family member 7)
- ST6GALNAC4 (ST6 N-acetylgalactosaminide alpha-2,6-sialyltransferase 4)
- QTGAL (queuosine-tRNA galactosyltransferase)
- GALNT1 (polypeptide N-acetylgalactosaminyltransferase 1)
- MUC1 (mucin 1, cell surface associated)
- GALNT18 (polypeptide N-acetylgalactosaminyltransferase 18)
- GALNT2 (polypeptide N-acetylgalactosaminyltransferase 2)
- MUC12 (mucin 12, cell surface associated)
- GALNT8 (polypeptide N-acetylgalactosaminyltransferase 8)
- GALNT10 (polypeptide N-acetylgalactosaminyltransferase 10)
- B4GALT6 (beta-1,4-galactosyltransferase 6)
- ST3GAL2 (ST3 beta-galactoside alpha-2,3-sialyltransferase 2)
- GALNT13 (polypeptide N-acetylgalactosaminyltransferase 13)
- GALNTL5 (polypeptide N-acetylgalactosaminyltransferase like 5)
- GALNT14 (polypeptide N-acetylgalactosaminyltransferase 14)
- MUC20 (mucin 20, cell surface associated)
- GALNT4 (polypeptide N-acetylgalactosaminyltransferase 4)
- GALNT5 (polypeptide N-acetylgalactosaminyltransferase 5)
- MUC4 (mucin 4, cell surface associated)
- ST6GAL1 (ST6 beta-galactoside alpha-2,6-sialyltransferase 1)
- A4GNT (alpha-1,4-N-acetylglucosaminyltransferase)
- GALNT7 (polypeptide N-acetylgalactosaminyltransferase 7)
- GALNTL6 (polypeptide N-acetylgalactosaminyltransferase like 6)
- GALNT15 (polypeptide N-acetylgalactosaminyltransferase 15)
- MUC3B (mucin 3B, cell surface associated)
- MUC13 (mucin 13, cell surface associated)
- GALNT6 (polypeptide N-acetylgalactosaminyltransferase 6)
- B3GNT6 (UDP-GlcNAc:betaGal beta-1,3-N-acetylglucosaminyltransferase 6)
- B3GNT7 (UDP-GlcNAc:betaGal beta-1,3-N-acetylglucosaminyltransferase 7)
- MUC6 (mucin 6, oligomeric mucus/gel-forming (gene/pseudogene))
- ST6GALNAC2 (ST6 N-acetylgalactosaminide alpha-2,6-sialyltransferase 2)
- B4GALT5 (beta-1,4-galactosyltransferase 5)
- GALNT12 (polypeptide N-acetylgalactosaminyltransferase 12)
- GALNT9 (polypeptide N-acetylgalactosaminyltransferase 9)
- C1GALT1 (core 1 synthase, glycoprotein-N-acetylgalactosamine 3-beta-galactosyltransferase 1)
- MUC15 (mucin 15, cell surface associated)
- MUC2 (mucin 2, oligomeric mucus/gel-forming)
- MUC19 (mucin 19, oligomeric (gene/pseudogene))
- GALNT11 (polypeptide N-acetylgalactosaminyltransferase 11)
- ST3GAL1 (ST3 beta-galactoside alpha-2,3-sialyltransferase 1)
- MUC3A (mucin 3A, cell surface associated)
- ST6GALNAC3 (ST6 N-acetylgalactosaminide alpha-2,6-sialyltransferase 3)
- MUC17 (mucin 17, cell surface associated)
- C1GALT1C1 (C1GALT1 specific chaperone 1)
- GCNT1 (glucosaminyl (N-acetyl) transferase 1)
- GALNT16 (polypeptide N-acetylgalactosaminyltransferase 16)
- GCNT4 (glucosaminyl (N-acetyl) transferase 4)
- ST3GAL3 (ST3 beta-galactoside alpha-2,3-sialyltransferase 3)

Gene list: O-linked glycosylation of mucins
Link: https://reactome.org/PathwayBrowser/#/R-HSA-913709
